Organism: Homo sapiens
Source: miEAA, miRWalk GO mature

microRNAs (66):
hsa-miR-196a-5p, hsa-miR-18a-3p, hsa-miR-9-5p, hsa-miR-26b-5p, hsa-miR-484, hsa-miR-324-5p, hsa-miR-186-5p, hsa-miR-125b-5p, hsa-miR-409-3p, hsa-let-7g-5p, hsa-let-7e-5p, hsa-miR-98-5p, hsa-miR-30a-5p, hsa-miR-92b-3p, hsa-miR-142-3p, hsa-miR-24-3p, hsa-miR-99b-3p, hsa-miR-17-3p, hsa-miR-124-3p, hsa-miR-423-5p, hsa-miR-133b, hsa-miR-23a-3p, hsa-miR-29c-3p, hsa-miR-10b-5p, hsa-miR-29a-3p,
hsa-let-7b-5p, hsa-miR-10a-5p, hsa-miR-182-5p, hsa-miR-30c-5p, hsa-miR-192-5p, hsa-miR-103a-3p, hsa-miR-744-5p, hsa-miR-92a-3p, hsa-miR-455-3p, hsa-miR-122-5p, hsa-miR-339-5p, hsa-miR-328-3p, hsa-miR-30b-5p, hsa-miR-149-5p, hsa-miR-320a-3p, hsa-miR-93-3p, hsa-miR-215-5p, hsa-miR-144-3p, hsa-miR-143-3p, hsa-miR-760, hsa-miR-1296-5p, hsa-miR-221-3p, hsa-miR-155-5p, hsa-miR-335-5p, hsa-miR-615-3p,
hsa-miR-34a-5p, hsa-miR-17-5p, hsa-miR-145-5p, hsa-miR-148b-3p, hsa-miR-133a-3p, hsa-miR-16-5p, hsa-miR-197-3p, hsa-miR-423-3p, hsa-miR-30d-5p, hsa-miR-15a-5p, hsa-miR-3928-3p, hsa-miR-18b-5p, hsa-miR-183-5p, hsa-miR-877-3p, hsa-miR-29b-3p, hsa-miR-1-3p

microRNA set: GO0030674 protein binding bridging
